eukaryotic 48S preinitiation complex
Schizosaccharomyces pombe, Gene Ontology annotations

The protein-ribosome-tRNA complex that has just recognized the start codon of a capped mRNA. It is composed of the small ribosomal subunit, eukaryote initiation factors (eIF) eIF3 complex, eIF1, eIF1A, eIF2-GDP, eIF4 complex and initiatior-methionine-tRNA. Recognition of the start codon triggers downstream steps in the pathway, including eIF1 dissociation; Pi release from eIF2; and conversion to the closed, scanning-arrested conformation of the PIC.

Identifier: GO:0033290
Synonyms: eukaryotic 48S pre-initiation complex
Parent terms: is a cytosolic translation preinitiation complex
Aspect: cellular component
Evidence codes: IBA biological aspect of ancestor; IEA electronic annotation; ISO sequence orthology

Genes annotated directly (3):
- tif211 (translation initiation factor eIF2 subunit alpha): part of, IBA
- tif5 (translation initiation factor Tif5): part of, ISO
- tif52 (translation initiation factor Tif52): part of, ISO

Genes annotated directly: part of, IEA (11):
moe1, sum1, tif302, tif313, tif310, tif303, tif306, tif308, tif307, int6, tif301
